North Carolina macular dystrophy
Drosophila melanogaster, Alliance of Genome Resources disease annotations

A retinal macular dystrophy characterized by limited drusen, larger confluent drusen, or severe colobomatous-like chorioretinal atrophy in the central macular region present at birth that are nonprogressive that has material basis in heterozygous mutation in a DNase I hypersensitivity site on chromosome 6q16 upstream of the PRDM13 gene.

Identifier: DOID:0070439
Synonyms: CAPED; central areolar pigment epithelial dystrophy; central retinal pigment epithelial dystrophy; MCDR1; NCMD; progressive foveal dystrophy
Parent terms: is a retinal macular dystrophy

Associated genes (1):
- Prdm13 (PR/SET domain 13): implicated, CEC (P{UAS-FLAG.Prdm13}unspecified) PMID:28973654
